# disorganized retina outer nuclear layer

Organism: Rattus norvegicus
Source: Rat Genome Database, Mammalian Phenotype annotations

derangement of the normal pattern of the retinal layer that contains the nuclei and cell bodies of rods and cones

Genes whose perturbation gives this phenotype (1):
- Crb1 (crumbs cell polarity complex component 1): PMID:25878282

Identifier: MP:0008516
Synonyms: disorganised retina ONL; disorganized retinal ONL; disorganized retinal outer nuclear layer
Parent terms: is a abnormal retina outer nuclear layer morphology
